Organism: Rattus norvegicus
Source: miRDB v6.0
Method: targets predicted by MirTarget, scored from 50 to 100; a score above 80 is most likely real

Predicted targets, score 80 to 90 (18):
Ddx3x, Dnai7, Esrrg, Fzd3, Gmcl1, Hbp1, Naa30, Nus1, Pcdhb6, Prkci, Rrm1, Septin7, Shoc2, Slc1a2, Tbl1xr1, Tmem26, Zfp592, Zmynd11

Predicted targets, score 90 to 100 (6):
- Pbx3 (PBX homeobox 3)
- Kcnj14 (potassium inwardly-rectifying channel, subfamily J, member 14)
- R3hdm1 (R3H domain containing 1)
- Lrp10 (LDL receptor related protein 10)
- Kidins220 (kinase D-interacting substrate 220)
- Rap2c (RAP2C, member of RAS oncogene family)

microRNA: rno-miR-145-3p
